Gene set: Isoprenoid Metabolic Process (GO:0006720)
Species: Homo sapiens
Database: Enrichr library GO Biological Process 2026
Set type: genes annotated to a Gene Ontology biological process
Resource: http://www.geneontology.org/

Genes (11):
- MVD (mevalonate diphosphate decarboxylase)
- PDSS2 (decaprenyl diphosphate synthase subunit 2)
- NME1 (NME/NM23 nucleoside diphosphate kinase 1)
- PLPP6 (phospholipid phosphatase 6)
- HMGCR (3-hydroxy-3-methylglutaryl-CoA reductase)
- IDI1 (isopentenyl-diphosphate delta isomerase 1)
- IDI2 (isopentenyl-diphosphate delta isomerase 2)
- PHYH (phytanoyl-CoA 2-hydroxylase)
- GGPS1 (geranylgeranyl diphosphate synthase 1)
- PDSS1 (decaprenyl diphosphate synthase subunit 1)
- MVK (mevalonate kinase)
